COPII-coated vesicle budding
Gallus gallus, Gene Ontology annotations

The evagination of an endoplasmic reticulum membrane, resulting in formation of a COPII-coated vesicle.

Identifier: GO:0090114
Parent terms: is a vesicle budding from membrane; part of endoplasmic reticulum to Golgi vesicle-mediated transport
Child terms with annotated genes: COPII vesicle coat assembly (8); COPII-coated vesicle cargo loading (10)
Aspect: biological process
Evidence codes: IEA electronic annotation

Genes annotated directly (3):
- SEC23A (Sec23 homolog A, coat complex II component): involved in, IEA
- SEC23B (Sec23 homolog B, coat complex II component): involved in, IEA
- VAPB (VAMP associated protein B and C): involved in, IEA

Further genes annotated to more specific terms (16):
PEF1, LRRK2, TBC1D20, MAPK15, SURF4, PDCD6, PREB, SEC31B, TFG, CUL3, SEC24B, SEC16A, SEC24C, SEC31A, SEC24A, SEC24D
